# SIMA

Organism: Homo sapiens
Source: Harmonizome dataset CCLE Cell Line Gene Expression Profiles
Set type: cell line
Association: gene-cell line associations by differential expression of gene across cell lines
Measurement: gene expression by microarray

High expression (717):
LOC100507194, GFRA3, KCNC1, EGR4, MAML3, CCDC33, HTR1E, LDHAL6A, SLC18A1, PPM1E, JPH4, SST, GABRB3, TANC2, HOXD8, FEV, ACVR2B, RPS6KL1, GEN1, ARC, LRRTM2, ODC1, TMEM181, ADCYAP1, MFAP3,
RPH3A, NSG2, ROCK2, UNC5A, DPP6, PPFIA2, GALR1, MYT1, RET, PHF21B, SMC6, RIC3, DCAF7, RBFOX3, GRID1, UNC5C, DCX, CRMP1, FBLL1, ZNF197, TTC8, RPS6KA6, FAIM2, PPP1R13B, ARF2P,
HOXD9, TLE2, DLK1, GRM5, MEG3, LOC100506548, ELAVL1, HS3ST2, CHGA, CHRNB4, PRLHR, PIRT, GDAP1L1, TMEM130, STMN2, C6orf120, ICA1, DNAJB5, H3-3B, TTC9B, PREPL, EBF4, NEFM, FBXW11, CACNA2D2,
THSD7A, PCDHA3, FAM163A, GABPB1-IT1, KCNS3, ARK2C, CHGB, ANK2, FAM222A, MORN4, SNORD114-3, ZKSCAN7, NCAN, EGR1, PRR3, INSM2, TFAP2D, NOS1, NKAIN1, ST8SIA3, CUL3, MARK4, BRD3, DOC2A, LOC728819,
CPLX1, ZNF555, ASIC1, CBR4, CPT1C, PHOX2B, PURG, NALF1, PTAR1, ZFHX2, BBIP1, ZNF749, ABHD13, CNTFR, RPAP1, SLC22A17, BSN, GAREM2, LHFPL4, LOC286059, NACAD, PRRT2, SOBP, IGLON5, IGF2-AS,
GNG3, PTGER2, ZNF853, ATP1A3, HAND1, OPRM1, ACE, SLC18A3, DAB1, FAM162B, ATP2B2, SHD, STAC, MAPK8IP2, LINC01963, RADIL, JPT1, CACNG2, TIGD6, TMEM169, SHC3, GPC2, C2orf68, ASTN2, CARTPT,
ENPP2, RBM20, KCNT1, MOAP1, SLC24A2, MIR4453HG, HMX1, FAM131A, SYNPO2, TOMM20, PROX1-AS1, TMOD1, PAXBP1-AS1, NDRG4, PLXNA2, GASK1A, TMEM196, CELF5, CCSER1, RBMS3, ADCYAP1R1, CYP2E1, ZRANB3, NIPSNAP1, LOC283038,
LOC100506107, RBP1, BEGAIN, SLC4A8, APBA1, FBXO8, METTL9, CHRNA3, HS3ST5, FOXA2, CPLX2, TTLL6, EYA4, DICER1, GRIP2, H19, SLC8A2, PLPPR5, LOC100630918, NPAS4, HAND2, WDR82, SRRM4, GDPD1, NEUROD4,
SCAMP5, CRYGD, HPCAL4, CPXM1, KIF26A, SLC18A2, PCDHB11, NHEG1, P2RX3, TSPAN7, KLHDC8B, NETO1, CLASP2, CCDC184, SLC7A14, C14orf39, AMER3, ST13, H1-10, TLX3, DPYSL4, AKAIN1, OLFM3, NKX6-1, RIMBP2,
PCGF2, NCBP2, CLVS1, ESRRG, ANKRD46, PHOX2A, REM2, CCDC25, DHX40, TCEAL7, ZNF609, GATA2, GALNT16, BPTF, ZSCAN12P1, NPY2R, ARB2A, NMNAT2, RGS4, DNAJC18, DDX1, MCRIP1, SOX12, AKAP11, SMARCAD1,
ELAVL3, CNGA3, DET1, NEK1, ACBD5, CTNNA2, NSG1, GPR85, ZNF354C, RNF112, LOC100287015, DHPS, XPNPEP1, ARIH2OS, POLR3D, CCNB1IP1, NYAP1, TSPYL4, LINC02381, PROX1, ATP6V1G2, HPCAL1, PWAR5, DOK4, SULT1C4,
VANGL2, CRACD, LOC100505811, TMEM108, C12orf76, ATCAY, SEZ6L2, ZBTB39, SYP, FLRT1, GRIK5, MGC16275, C14orf132, NAP1L5, CRYBA2, ZEB1-AS1, FAM135B, LOC100505938, GUCA1A, STMN4, CFAP95, HNRNPA3, PTPRS, CEP44, HMG20A,
FSD1, LGI1, GRIA1, PPEF1, ZKSCAN2, USH2A, FGFBP3, DDC, DLG2, ZNF512, KIF5C, HIC2, GCH1, NAP1L1, SLC8A3, TRO, MYEF2, DCAKD, DDX50, LRRC4B, CAND2, COIL, BTF3L4, MBTD1, CEP126,
ZDHHC22, MED13, ST8SIA2, RAMP2, CELF6, KBTBD6, CLASP1, ERBB4, MAP6, MTA1, PRKAR1A, NRXN2, OGDHL, ELAVL4, KLHDC8A, GRK3, HAND2-AS1, SLC17A6, TH, DACH2, GRIA2, TLX2, SHF, GABARAPL2, THAP2,
TGIF2, SYT11, RSPRY1, FAM13A, NRSN1, JAGN1, ARAP3, ZNF516, LRRN2, PHYHIPL, CSTF2T, SYNPR, HOXD3, FIGN, MACROH2A2, SGIP1, REEP2, SERP2, FGF3, TBCB, UNK, ATP2B3, ZNF48, RTN1, ZBTB5,
LRRC49, ENHO, FLJ37201, ZNF74, MYCN, JPH3, RASL10B, SCG3, SMARCC1, ALG10B, MIB1, DBH, ABCB1, ENOX1, CPNE4, TULP4, TMEM151B, TFAP2B, ST18, RBM26-AS1, POLR3A, SMARCA4, KCNK10, UNC5B, ZDBF2,
FEM1A, ZBTB34, SNRNP200, HNRNPA0, CELF3, LINC00515, SEZ6L, CCNJ, CD177, NKIRAS2, CRH, INA, MTMR4, RBFOX2, LOC100505797, LMO1, KCTD16, RYBP, PRPH, ARPP19, EIF1B, MTMR9, PXYLP1, PUS3, NR2F1,
BUB3, KCMF1, SCN3B, SLC10A4, LINC02210, SMARCE1, MAGEA8, LIN28B, APBA2, FRY, NT5DC2, LRFN2, MAPK10, FAM184A, PIANP, FNDC3A, LINC01561, SCN5A, HDAC2, CCDC152, LOC646903, UBE2R2, DZIP3, ZC3HAV1L, UNC79,
NCKAP5L, RNF150, CACNG7, EIF1, KDM6B, SCAMP1, MORF4L1, MGC2889, ZNF573, ZNF343, RAPGEF4, MYCNOS, SVOP, ZNF792, RUNDC3A, ZNF560, TLCD3B, UBE2N, MRPL30, C14orf93, RIIAD1, KCNJ6, SDAD1, MAP2, NOS1AP,
NEFL, TIGD1, SLF1, FBXW2, SYT2, LOC389906, FTSJ3, HMGCLL1, SNAP91, ZBTB6, CEP68, FAM168B, FOXO3, RSPO1, GPR173, LOC100128288, CELF4, ZSCAN22, MYT1L, SFXN1, XRCC5, DPH5, LOC100130219, FKBP7, PLAAT1,
EGR3, GNG4, TSLIG3B, LOC100379224, SKP2, WASF1, EML5, GLCCI1, PALM, EAF1, SUMO1, VEZF1, LEPROTL1, C1QL1, VPS16, LAMB2P1, GAP43, SRCIN1, CLVS2, NNAT, SMIM8, WDFY3-AS2, INTS2, ZNF660, SALL2,
ZSCAN2, ADORA2A, ZNF780B, SCRT1, APLP1, ZC3H6, HNRNPU, PLAA, DTNA, MTCL3, DNAAF2, ELAVL2, TLK2, CYRIA, CACNA1B, MAP9, DCAF16, IGDCC3, ERCC6L2, CDK5R2, RPL15, MIR7-3HG, NLGN4Y, GPRASP1, SCG2,
PCDHAC2, NDRG3, MAST1, SUMO4, ATXN7L3B, SMG8, LOC441666, PCDHB4, ZNF620, PTCH1, MSI1, PARG, NOTCH4, PCDHB18P, XRCC1, TCF4, PNMA8A, UBE2O, FRS3, GSE1, SEPTIN3, SYN1, PCDHB6, WDR86, SYTL4,
CADM2, CAMK4, ZNF491, PPM1D, STXBP4, G3BP2, REC8, TBX2, COG1, MPDZ, LOC728485, COL26A1, KRABD2, GTF2F1, DMAC1, RAMP1, TAL2, NXPH1, PCBP4, HDX, YLPM1, LOC400692, EIF3L, CDC25A, PTPRN,
RGS16, ARL3, CALY, RBM15B, CRABP1, LOC441204, ARL16, CCDC136, ZNF629, PCDHB12, CA10, UNC13A, ATAD1, CIAO1, HCG18, FGL1, TNRC6C, ZNF805, PCDH17, PCYOX1L, ZCCHC3, MRPL10, ZMIZ1, KCNQ2, TUG1,
CAHM, FAM181B, PTPRD, FARP1, ACVR1B, RPS23, APPBP2, ZNF234, ALK, HIP1, ATXN2, CUX2, PHYHIP, SORCS1, SNHG14, RANBP17, PLCD4, ZNF781, NEFH, DHX30, ZNF227, ZNF536, RNF44, KCTD6, SNAPC3,
ELOVL4, DNAJA2, ONECUT2, ADAMTS9, IRGQ, MCHR1, JAM2, ACVRL1, CSNK1E, HSF2, RALGDS, ADGRL1, CAMKV, LRRC4C, SOX11, HELZ, PAPPA, COA5, DCLK1, FKBP1B, FBXO21, PCDHB5, MAPK6, HK2, LOC100507283,
CNGB1, ZNF300, ATOH7, ZMYM2, PSMC5, GDAP1, ZNF462, SLC39A10, LOC100505776, HSD11B1L, BEND4, ZNF501, RSL1D1, WDFY3, FGF14, SCARB2, RPL38, SLC25A53, BRSK2, ATRNL1, ZNF764, ALLC, MEX3A, TMEM145, LOC100506473,
USP11, KLC1, TMEM198, PCDHB10, KIAA1549, CNNM2, STARD9, SEPHS1, ZKSCAN1, ANKRD17, DZIP1, GPRIN1, FBXW7, LRRN3, RBM12, SPSB4, CNKSR2

Low expression (587):
DNAJC16, FRMD8, CASP6, RRAGC, CPTP, GMDS, NGEF, MYORG, ATG2A, MT2A, KLHL36, TSPAN10, MIIP, OSTF1, TRMT2B, FAM24A, DUSP22, BRMS1, ZDHHC24, NPC2, NMRK1, NQO2, GALE, PPP1R3A, FBXL3,
CYP39A1, TPRG1L, ITPR3, CD58, TALDO1, STX7, GLRX2, SPSB2, PLSCR1, FIGLA, RER1, KLF11, HIVEP1, IQGAP1, CHMP2B, FAM174C, FBXO42, BSND, ADI1, BAIAP3, HLA-E, LDHD, LINC00421, CDK2AP2, YBX3,
SERPINB6, FDX1, ZNF593, DPH3P1, MYC, TRIM31, PEX10, CD300A, TPRXL, PINK1, S100A10, RASSF7, IFITM10, PAPLN, ISG15, C1orf159, DIPK2A, TMEM217, CBLN3, SLC26A1, GAS2L2, PRICKLE3, DRC12, AKR7A2, GHRL,
B3GALT6, ACAA1, ATL3, HMGB4, SH3TC2, CHRNA6, NKX2-1, CYB561A3, PITHD1, MAPKAPK2, TMEM185A, SH3BGRL3, YES1, CHCHD7, LDLRAP1, RPP40, TANGO2, PIH1D2, PCP2, PUSL1, SLC6A7, TNFSF12, TRIM25, VPS29, RABGAP1L,
TMBIM4, ARSA, LRRC46, KRT17, STX3, S100A9, GNPTAB, IL17RA, CXCR5, BMP10, ZNF707, PPFIBP1, ANXA2, KIAA1755, NUDT22, POP4, UBIAD1, LGALS8-AS1, MRPS15, RNASE7, NEK11, UBE2A, DHX58, SDF4, NR1H2,
POLR2L, MYL11, PYCR3, VPS13D, TRAPPC3, WIPI1, NFE2, NEK7, PAPPA2, HLA-G, SMR3B, TAP1, ESYT2, NR2E1, CFAP184, XAGE3, INPP5K, AKR7A3, CLIC1, ATG5, NCR3, TRADD, CEACAM1, WDR76, SIRPG,
SFT2D2, GORAB, LPP, BCL2L12, MFN2, RSRP1, TBC1D26, RPUSD1, TSGA13, AA06, DEFB118, ZBTB7C-AS2, TMEM95, LINC01599, VRK2, USP22, SPACA7, AP5B1, SERPINB12, NEAT1, CYB5D1, FUCA1, MYO1G, CCL24, LYSMD3,
CLDN18, SH3GLB1, SDHB, KRT83, ACSM3, BTBD8, FFAR2, RNF144B, GUCY2C, SLC8B1, NAGK, CTRC, TIGD5, BLVRB, C20orf144, RIPK1, PVALB, STIM1, HOXB-AS3, CATSPERT, SMCP, MTOR, MYH11, RIOX2, SCYL1,
ARRDC2, LRRC74A, SLC22A23, AGPAT2, MOB1A, BEST4, RTP1, TMEM126B, UGP2, TLR8-AS1, DYSF, SNAP23, SPATA19, DHRS7C, ATG3, DERL2, C7orf33, LALBA, SPRYD3, TCTN2, CIB1, TOR3A, SKAP2, MPV17L2, ART1,
CCL26, EFHD2, PPP1R14D, IFI30, CST13P, LOC286083, MYH13, TRIM56, SREBF1, PSMA1, C1orf174, MAN2B2, FUT2BP, BPIFB1, TMEM239, GJB1, NADSYN1, LOC286359, BCL7C, CEMIP2, LOC285000, KLF2, TMEM39A, SCP2, CSRP1,
SGCD, CD55, GFUS, LMLN, NXF3, SP100, ANXA11, HEBP2, MICALL2, MT1F, NAT1, LMF2, MAFK, TMEM179B, AP5S1, DHX37, CD40LG, PGK2, CALML6, OSGEP, RNF186, NECAP2, TRIM38, DAP, CCNQ,
SLC2A9, CYLC1, EHBP1L1, FAM3D, ZNFX1, TMEM270, AGTRAP, EPHB4, ELOVL1, STX4, RETNLB, NOC4L, OR2F1, SMIM12, DERA, HMGCL, C7orf25, IGF2BP2, GPN2, ADAMTSL5, DHRS1, MAP3K6, TIPE2, CHRNA10, BARD1,
AIFM2, PLBD2, DPP3, GJA5, TNFRSF12A, PLEKHN1, LILRB4, TTC36, SCGB1A1, TMBIM1, ACTL7B, MAGEB3, OR12D2, NIT2, FAM3A, GPR137, WHAMM, LATS2, STXBP2, GP9, TMEM175, IFNL1, RDM1, DHRS7B, TSSK2,
TEP1, RNF135, LINC01590, NUDT18, BHLHE22, LRRFIP1, CACNA1H, TMPRSS6, SYPL1, C1orf53, IL20RB, EPS8, NPFFR1, MT1X, CCDC86, CDH15, FLII, MUL1, RETSAT, SLC16A8, RNF181, MYH7B, PDE1A, ARPC5, IL17RC,
TCL6, ARHGEF16, NADK, NFATC1, DNASE2, ACTR3, CHMP4A, DEFA4, RAD9B, APRT, HLA-B, WDR81, CFAP299, FLJ45513, EHD1, SP110, ZNRD2, MAGT1, ZNF641, SLA2, SEMA3B, CFAP54, HES5, CSTB, CNGA1,
KIF1C, CCS, ATAD3A, SNHG12, CLDN9, LRRCC1, ARL1, TRIP6, RCE1, COQ10B, PCDHGC5, TBC1D10A, SLC66A1, QPCTL, CR1L, ATP11B, IGFL1, C11orf86, USP26, MAS1, HTR3A, BORCS6, SOD2, ANP32D, SYT15,
AMFR, LINC00029, CRYL1, TMEM50A, ABHD11, CASP8, TLCD1, IL4R, LTO1, DPPA2, GADD45B, NDEL1, STX11, LGALS12, PATL1, HABP2, ZNF335, NRAP, MCHR2, NEK6, OR1Q1, API5, SACK1A, LOC100506860, ERVK13-1,
KLK9, VANGL1, SLC10A3, ACCS, LTC4S, TRMO, HHLA1, TMEM63A, MRPL16, LOC100507054, SLC22A11, SQSTM1, ZNF474, TMEM80, WDR1, TEDDM1, MAD2L2, SPI1, FGFBP2, CBX7, NDUFS8, MKRN7P, VGLL1, LOC100049716, C11orf68,
ELL, NTN1, TMEM109, HPS1, SLC30A1, TMEM102, TAX1BP1, HNF4A, ABHD15, GCNA, CRYBG2, ECM2, ECI2, IFIH1, ZFPL1, TPSAB1, TXN, CEP170B, INF2, RREB1, CNTNAP4, RMC1, FAM227B, C14orf119, ANAPC4,
XGY2, CRTC2, FDX2, TNXB, GJA3, PSMB8, RABEP2, FAM89A, MIR497HG, CWH43, ATG4A, PDGFC, MLKL, BAG3, IFNA6, ALDH9A1, SLC7A11, PDK4, COL4A3, CAP1, IL38, LOC221122, PARP14, CXCL14, STYX,
RNF151, USP48, SIX5, CCND2, MPPE1, TMEM134, SMOX, CREBL2, SPATA13, PPCS, MAGEL2, LOC100129476, ANXA2P1, CRYBG3, PHC3, BOC, PSMD11, COPB1, DHDDS, NXF1, PARP9, FLT3, CMYA5, ADPRS, ZBTB16,
IMPA2, P4HA3, B3GNT6, MRGPRX2, LOC692247, RAB11B, MALSU1, CRYGN, DNAH5, RAP2B, MTF1, AQP2, CTNNA3, REC114, SERPINB11, TEX261, TRAM2, HSDL2, RAB9A, HTR7, CD79B, LOC100506882, ACOD1, SRSF10, LOC100505985,
ARHGAP18, MYL4, GRIA3, STXBP3, PIGR, TMEM234, ZFAT, LAMA2, ZGPAT, CHRNA2, LAMTOR1, RILP, NEU3, TRAM1, GCA, CFAP251, TLR9, CFLAR, LILRA4, NBEAL1, SUMF1, FASTK, ADRA1D, ATAD3B, LOC100506557,
LCN8, PDYN, TEX56P, HMGN5, CATSPER2, FLCN, SNORA25, PFKFB3, HOATZ, PIEZO1, HMOX1, PPT1
